Organism: Homo sapiens
Source: miEAA, GO Annotations indirect mature

microRNAs (43):
- hsa-miR-1226-5p
- hsa-miR-196b-5p
- hsa-miR-515-3p
- hsa-miR-93-3p
- hsa-miR-6130
- hsa-miR-6877-3p
- hsa-miR-6133
- hsa-miR-6781-3p
- hsa-miR-1304-5p
- hsa-miR-1283
- hsa-miR-221-3p
- hsa-let-7b-5p
- hsa-miR-501-5p
- hsa-miR-519e-3p
- hsa-miR-92b-3p
- hsa-miR-3126-5p
- hsa-miR-6127
- hsa-miR-4427
- hsa-miR-2682-3p
- hsa-miR-92a-3p
- hsa-miR-16-5p
- hsa-miR-214-3p
- hsa-miR-335-3p
- hsa-miR-10a-5p
- hsa-miR-500b-5p
- hsa-miR-4510
- hsa-miR-362-5p
- hsa-miR-4312
- hsa-miR-1915-5p
- hsa-miR-6129
- hsa-miR-15a-5p
- hsa-miR-342-3p
- hsa-miR-33b-3p
- hsa-miR-6875-5p
- hsa-miR-3152-5p
- hsa-miR-6734-5p
- hsa-miR-6819-3p
- hsa-miR-6836-3p
- hsa-miR-8055
- hsa-miR-7-5p
- hsa-miR-6834-5p
- hsa-miR-125a-5p
- hsa-miR-6715b-3p

microRNA set: HRI-mediated signaling (GO:0140468)
